Organism: Rattus norvegicus
Source: miEAA, miRWalk GO mature

microRNAs (15):
- rno-let-7a-5p
- rno-let-7b
- rno-let-7b-5p
- rno-let-7c-5p
- rno-let-7d-3p
- rno-let-7i
- rno-let-7i-5p
- rno-miR-129-5p
- rno-miR-138-5p
- rno-miR-185-5p
- rno-miR-223-3p
- rno-miR-320-3p
- rno-miR-338-3p
- rno-miR-382-5p
- rno-miR-92a-3p

microRNA set: GO0005198 structural molecule activity
